PMC10242111__F4
Homo sapiens, Harmonizome dataset PFOCR Pathway Figure Associations 2024

Venetoclax durable response in adult relapsed/refractory Philadelphia-negative acute lymphoblastic leukemia with JAK/STAT pathway alterations (Pathway Figure Optical Character Recognition, )

Study: PMC10242111
Link: https://pfocr.wikipathways.org/figures/PMC10242111__F4.html
Set type: pathway
Association: protein-pathway associations extracted from figures in published literature
Measurement: association by literature curation

Genes (20):
BCL2, BCL2L1, CSF3R, GHR, IL12RB2, IL13, JAK1, LIFR, MCL1, MPL, MTOR, MYC, PIK3CB, PTPN6, RAF1, SOCS1, SOCS2, STAT3, STAT5B, TP53
